# abnormal superior horn of thyroid cartilage morphology

Organism: Mus musculus
Source: Mouse Genome Informatics, Mammalian Phenotype annotations of single-gene genotypes

any structural anomaly of either of a pair of upward projections from the posterior border of the thyroid cartilage; it is long and narrow, directed upward, backward, and medialward, and ends in a conical extremity, which gives attachment to the lateral hyothyroid ligament

Genes whose perturbation gives this phenotype (2):
- Pax9 (paired box 9): Pax9<tm1Rbal>/Pax9<tm1Rbal> PMID:34615475
- Dlx5 (distal-less homeobox 5): Dlx5<tm1Jlr>/Dlx5<tm1Jlr> PMID:10433912; Dlx5<tm1Levi>/Dlx5<tm1Levi> PMID:10433909

Identifier: MP:0030870
Synonyms: abnormal cornu superius cartilaginis thyroideae morphology; abnormal superior cornu of thyroid cartilage morphology; abnormal superior thyroid cartilage horn morphology; abnormal upper thyroid cartilage horn morphology
Parent terms: is a abnormal thyroid cartilage morphology
